Organism: Homo sapiens
Source: Enrichr library Rummagene signatures
Set type: gene sets mined from supplementary tables of open-access papers
Resource: https://rummagene.com/

Labelled up (269):
ZNF706, CUL3, TMEM65, SRSF10, HDAC4, HNRNPUL2, MECP2, BCLAF3, CLDN11, SPRY1, MEF2D, CPNE4, RIMS2, ANKRD13C, PCDHAC1, NXN, SYT16, ANKRD17, CAMK2D, CASD1, SLC12A5, SKIDA1, FGF13, PCDHA6, RNF44,
PIGA, GSE1, SLC4A4, INPP5A, NFIA, BMF, PCDHA4, EDARADD, LDAF1, LDLRAD4, HNRNPDL, ENAH, SORCS3, ZNF655, UBE2O, CBX4, SORBS1, GRIA4, IGSF3, PWWP3B, XIAP, MEIS2, ZNF609, DLX6, AFF2,
FBXW10, NUFIP2, PDCD4, SRI, ARPP19, CRIM1, THRB, ARHGAP26, SOX4, ACSL3, RPS6KA3, SNAP91, XRN1, WWC2, ACACA, MEF2C, CDC42, CPLX1, SMARCD1, CALM2, ELMOD1, DLX3, RRP15, C2CD5, PCDHA2,
PPT1, ADAMTS18, SH2B3, ZCCHC14, GRB10, PFKFB2, SPTY2D1, HMG20A, MAFB, PRCC, PCDHA3, CHD7, KCMF1, CAPRIN1, CD109, MGME1, QKI, UBE2B, ABCA13, EXOC5, MAK, PCDHAC2, CACNA1C, ARHGEF9, LRRC4,
PPP2R2C, JARID2, BACH2, GRM8, PTGER2, PCDHA8, KAT6A, CPEB4, PRKAA2, ASAP1, NT5C1B-RDH14, NR3C2, ZNF106, SCGB2A2, FLRT2, FBXW10B, LDB2, BEND3, ELAVL2, PAPPA, ARB2A, TOMM20, SAMD12, PCDHA9, SIRPA,
ATOSA, PDGFRA, SYT14, ATXN1, MTA1, PCDHA10, PLXNA1, ZC3H12C, HNRNPA1, QTRT2, GJC1, PIEZO2, ZNF148, SLC25A3, HMMR, TEX261, KDM7A, PDE4B, SNX1, ARL4C, FOXP1, IPO5, MYH10, ASH1L, MTOR,
PLS3, HNRNPA1L2, PCDHA13, CREBZF, LPGAT1, TTBK2, NT5C1B, FRK, YTHDF2, AFF3, ARHGAP5, HNRNPA1L3, ZC3H12A, TENM1, TENT4B, CNOT6L, SUPT16H, DDX3X, PCDHA7, MAGED1, KANSL1, PTPRB, POLQ, DHDDS, SLC8A2,
PLCXD3, NOX4, METTL8, FRS3, INSC, SP8, THAP2, FBXL16, ONECUT2, TMEM245, DNAJC27, USP7, RTL3, CAMK2A, KCNJ10, SRSF7, GCNT2, MLLT6, EIF2S2, SHANK2, PCDHA1, CBL, GAS7, RPRD1B, YTHDF1,
HMGA2, CUL4B, CREBRF, PABIR1, CAMTA1, OCIAD1, SEPHS1, IGF2BP1, NMB, AFF4, PICALM, NCAM1, NDFIP1, SNRNP70, CS, PCDHA11, SCGB2A1, BTBD3, CDK6, ILF2, CAPZA1, BCL11B, GSPT1, RUNX1T1, CHD2,
RAPGEF2, PCDHA5, NFIB, KIF3C, MCMBP, SSR3, ATAD2B, SP3, TMEM170B, SGIP1, ENTPD1, PCGF5, TSN, RNF139, CALN1, PRRG4, BTG2, LARP4B, TIMP2, TPRG1, ARGLU1, NR2C2, EDEM3, ARHGAP35, FCHSD2,
TOMM70, PCLAF, SRSF1, DNAJA4, DDX17, STRN3, KCNIP4, TMEM237, PRKD1, CCNL2, SMARCAD1, KRAS, FAR1, NCS1, CTDSPL2, BIRC8, ZNF654, SPCS2, MAGOHB

Set: PMC2896697-425939.f1.xls-UP-hsa-mir-421
Study: PMC2896697
